Relations of Homo sapiens CHIC1 in curated interaction databases, through Pathway Commons

CHIC1 interacts with BBX (BioGRID) [PMID 33961781]; DMWD (BioGRID) [PMID 33961781]; KIAA0232 (BioGRID) [PMID 33961781]; KIFBP (BioGRID) [PMID 33961781]; MCM9 (BioGRID) [PMID 33961781]; NUFIP1 (BioGRID) [PMID 33961781]; POLR3A (BioGRID) [PMID 33961781]; STIP1 (BioGRID) [PMID 33961781]; TXNDC9 (BioGRID) [PMID 33961781]; URI1 (BioGRID) [PMID 33961781]; USP1 (BioGRID) [PMID 33961781]; ZNF92 (BioGRID) [PMID 33961781].